Organism: Homo sapiens
Source: Harmonizome dataset DGIdb Drug Targets 2026
Set type: drug
Association: protein-drug associations by data aggregation and curation
Measurement: association by data aggregation

Genes (7):
GRK4, ADRB1, GRK5, ADRB3, ADRB2, ADRA2C, CYP2D6

Gene set: NEBIVOLOL HYDROCHLORIDE
Link: https://dgidb.org/results?searchType=drug&searchTerms=NEBIVOLOL HYDROCHLORIDE
